iron ion transport
Drosophila melanogaster, Gene Ontology annotations

The directed movement of iron (Fe) ions into, out of or within a cell, or between cells, by means of some agent such as a transporter or pore.

Identifier: GO:0006826
Synonyms: iron transport
Parent terms: is a transition metal ion transport
Child terms with annotated genes: iron import into cell (6); iron ion transmembrane transport (13); iron coordination entity transport (5)
Aspect: biological process
Evidence codes: IBA biological aspect of ancestor; IEA electronic annotation; IMP mutant phenotype

Genes annotated directly (7):
- Fer1HCH (Ferritin 1 heavy chain homologue): involved in, IEA
- Fer2LCH (Ferritin 2 light chain homologue): involved in, IEA
- Fer3HCH (Ferritin 3 heavy chain homologue): involved in, IEA
- Tsf1 (Transferrin 1): involved in, IBA
- Tsf2 (Transferrin 2): involved in, IBA
- Tsf3 (Transferrin 3): involved in, IBA
- Zip99C (Zinc/iron regulated transporter-related protein 99C): involved in, IMP PMID:25006035

Further genes annotated to more specific terms (11):
- Mrp5 (Multidrug resistance protein 5)
- CG7627 (uncharacterized protein)
- mfrn (mitoferrin)
- Mvl (Malvolio)
- CG13078 (uncharacterized protein)
- CG13077 (uncharacterized protein)
- ABCB7 (ATP binding cassette subfamily B member 7)
- Mco4 (Multicopper oxidase 4)
- Hmt-1 (Heavy metal tolerance factor 1)
- HisT (Histamine transporter)
- CG5157 (uncharacterized protein)
